serine/threonine protein kinase complex
Caenorhabditis elegans, Gene Ontology annotations

A protein complex which is capable of protein serine/threonine kinase activity.

Identifier: GO:1902554
Parent terms: is a protein kinase complex
Child terms with annotated genes: cyclin-dependent protein kinase holoenzyme complex (39); cAMP-dependent protein kinase complex (3); protein kinase CK2 complex (2); phosphorylase kinase complex (3); protein kinase 5 complex (2); Dbf4-dependent protein kinase complex (1); carboxy-terminal domain protein kinase complex (13); activin receptor complex (2); Atg1/ULK1 kinase complex (3)
Aspect: cellular component
Evidence codes: IDA direct assay; IPI physical interaction; NAS non-traceable author statement

Genes annotated directly (4):
- unc-51 (Serine/threonine-protein kinase unc-51): part of, NAS PMID:19377305
- atg-13 (Autophagy-related protein 13 homolog): part of, NAS PMID:19377305
- lit-1 (Serine/threonine kinase NLK): part of, IPI PMID:10380924; IDA PMID:25548171
- wrm-1 (Armadillo repeat-containing protein wrm-1): part of, IPI PMID:10380924; IDA PMID:25548171

Further genes annotated to more specific terms (53):
ccnk-1 cdc-7 cdk-1 cdk-12 cdk-14 cdk-2 cdk-4 cdk-5 cdk-7 cdk-8 cdk-9 cdka-1 cit-1.1 cit-1.2 cks-1 cya-1 cya-2 cyb-1 cyb-2.1 cyb-2.2 cyb-3 cyd-1 cye-1 cyh-1 cyy-1
daf-1 dyf-18 epg-7 epg-9 F08F1.9 F09G2.2 F47F2.1 gtf-2H1 gtf-2H2C gtf-2H3 gtf-2H4 gtf-2H5 kin-1 kin-10 kin-2 kin-3 mnat-1 pct-1 phka-1 phkb-1 phkg-1 R02F2.1 sma-6 T07F10.5 T12C9.7
T24A6.1 xpb-1 Y71G12B.27
